Organism: Homo sapiens
Source: ChEA3 tissue library, ovary
Content: genes co-expressed with the factor in samples of this tissue

Co-expressed genes (300):
HELZ2, CSF1, ISG15, PARP10, NFKB2, IFI35, PML, RBCK1, DHX58, IFNL2, IGFBP1, ICAM3, OAS3, CLEC4E, NEURL3, IFNL3, RP11-493L12.6, PANX2, NLRC5, RNH1, TPRA1, PRKD2, TYMP, SLC15A3, NYAP1,
UNC93B1, PPP1R16A, OGDH, OGFR, ZMIZ2, BCAR1, FEZF2, F8A2, PLEKHM1, ZFHX3, TECPR1, IGFN1, GRK2, VEGFB, IFNL1, NOTCH1, TBC1D22A, FAM20C, UBA7, IL38, RHBDD3, RP11-96C23.12, IGLVI-63, LMF2, GPR68,
UNKL, MNMIP1, SEMA4A, MAPK9, GUK1, ADGRG5, PSMB10, ADCY9, SIGLEC1, SLC26A11, ARVCF, HLA-A, TCIRG1, HMOX1, ISG20, ATP2A3, SLC67A1, ITGB7, CYBA, FLYWCH1, ADCY7, CLCN7, LIF, ZGLP1, PLXNB2,
FAM193B, BBC3, MMP9, CD68, CELA3A, SGSH, AMDHD2, GAK, ARHGAP27, TAS1R3, CYBC1, CORO1B, TSKU, CIAO3, SULT1C2, CEBPD, ISM2, H2BP1, SYTL1, ARHGAP4, CST3, RNPEPL1, TNFRSF14, MIB2, AGRN,
JAG2, STAB1, HLA-B, ANKRD13D, PKD1P1, TOM1, BATF2, SIPA1, DGKQ, PCNX3, SLCO4A1, GET4, FCGR2A, KIAA2013, RAD9A, INF2, NRROS, SHFL, AC008069.2, MED16, CEP170B, RAP2CP1, ARHGEF10L, CD151, ITGAL,
SBF1, VPS51, ENO2, ARHGAP45, KLHL21, PLEKHM2, ZNF75A, MICALL2, CORO7, FZR1, ZNFX1, APOL1, GRAP, C1QC, IFI6, TBC1D10C, D2HGDH, CPNE5, CTBP1, GGT1, CORO1A, CHFR, EHBP1L1, TRABD, NLRC3,
RELB, RAB43, ITGB2, SLX1A, SH3TC1, DDX41, ARFRP1, APOL2, ACAP3, NPEPL1, IGHG3, ITGB4, ARFGAP1, RASSF1, PHRF1, FBLN2, SLC38A10, TSC22D4, SH2B2, SH3GL1, COL7A1, TRADD, BLVRB, AC007325.2, TNK2,
SDF2L1, DVL1, OAS2, ZDHHC8, GDF15, CD79A, ICAM5, PGAP6, TSPAN4, KDM4B, MICAL1, PWWP2B, PSD4, DERL3, TNIP1, PFKFB3, MINK1, RNASE10, ADAMTS7, CTDP1, ANAPC2, CLDN2, FBXL14, HDAC5, IFNB1,
DGKZ, CCM2L, PTPRCAP, C1orf159, MZB1, RAPGEF3, TTC7A, CX3CL1, LZTR1, VPS18, NFATC1, MAFG, LIMD2, DGKA, ATP13A1, SLC22A20P, TWF2, APOE, HINT3, GAA, SLC66A1, TAF1C, KMT2B, CSK, TMC8,
ESRRA, TNFAIP2, LRP10, TAPBPL, TBC1D3L, HES7, PPP1R37, ENGASE, GLI4, TRAPPC12, HAGH, TMEM129, RNF31, TP53I13, TIFAB, MEF2D, IL21R, GMPPB, TYROBP, ARRDC2, TOLLIP, POLD4, AP2A2, CCDC88C, GIGYF1,
SPG7, HLA-C, IGLV1-51, TCF15, WFS1, RELT, PLXND1, TMEM175, VWA1, SOCS1, LARP7P3, DTX2P1, TNFRSF1A, RP5-877J2.1, IGHMBP2, PPP1R12C, PLXNA1, ATP13A2, RP11-444B24.2, EPS8L2, PGGHG, TTYH3, HLA-E, CSKMT, CSF1R,
LEMD2, GMEB2, SLC12A7, ALDH16A1, MOB2, MAP3K11, PDCD1, SLC27A3, COPE, OBSCN, WDR90, TAP2, FAM219A, CTSD, USP18, FOXE1, PLEKHM1P1, MGAT3, CARMIL2, CTC1, H4C9, ULK1, TENT5C, SETD1B, PNPLA6

Transcription factor: IRF7 (interferon regulatory factor 7)
